Set: Fast Acetylator Due To N-Acetyltransferase Enzyme Variant
Species: Homo sapiens
Database: Harmonizome dataset DisGeNET Gene-Disease Associations
Link: https://www.disgenet.org/browser/0/1/0/C1827820
Set type: disease
Association: gene-disease associations curated from genetic association studies
Measurement: genetic association by data aggregation from genome-wide association and other genetic association studies

Genes (17):
BRD2 CRIP3 EGF EPHX1 GSTM1 KRAS MGMT MTHFR MTR NAA16 NAT1 NAT2 NQO1 SLC38A1 TBPL1 TP53 VPS39
